# UBE2J1

Organism: Homo sapiens
Source: miEAA, NPInter mature

microRNAs (50):
hsa-miR-561-3p, hsa-miR-206, hsa-miR-520d-3p, hsa-miR-574-3p, hsa-miR-3180-3p, hsa-miR-770-5p, hsa-miR-1277-3p, hsa-miR-204-5p, hsa-miR-125a-3p, hsa-miR-935, hsa-miR-1-3p, hsa-miR-552-3p, hsa-miR-3174, hsa-miR-30b-3p, hsa-miR-137-3p, hsa-miR-362-3p, hsa-miR-302a-3p, hsa-miR-3144-3p, hsa-miR-541-3p, hsa-miR-613, hsa-miR-580-3p, hsa-miR-624-3p, hsa-miR-19b-1-5p, hsa-miR-146a-3p, hsa-miR-30a-3p,
hsa-miR-100-3p, hsa-miR-6866-3p, hsa-miR-19b-2-5p, hsa-miR-202-3p, hsa-miR-30e-3p, hsa-miR-1197, hsa-miR-203a-3p, hsa-miR-323a-3p, hsa-miR-1284, hsa-miR-142-3p, hsa-miR-30c-1-3p, hsa-miR-524-3p, hsa-miR-224-3p, hsa-miR-1305, hsa-miR-944, hsa-miR-33a-3p, hsa-miR-30d-3p, hsa-miR-211-5p, hsa-miR-101-3p, hsa-miR-146b-3p, hsa-miR-498-5p, hsa-miR-188-3p, hsa-miR-19a-3p, hsa-miR-2115-3p, hsa-miR-3179
